GO term: macrophage migration inhibitory factor binding
Species: Bos taurus
Database: Gene Ontology annotations
Description: Binding to the cytokine, macrophage migration inhibitory factor.
Identifier: GO:0035718
Synonyms: MIF binding
Parent terms: is a cytokine binding
Aspect: molecular function
Evidence codes: IBA biological aspect of ancestor; IEA electronic annotation

Genes annotated directly (1):
- CD74 (CD74 molecule): enables, IEA; IBA
